Organism: Mus musculus
Source: miEAA, NPInter mature

microRNAs (16):
mmu-miR-30a-3p, mmu-miR-374c-5p, mmu-miR-465b-3p, mmu-miR-453, mmu-miR-200c-3p, mmu-miR-384-3p, mmu-miR-465c-3p, mmu-miR-466l-3p, mmu-miR-568, mmu-miR-30d-5p, mmu-miR-200b-3p, mmu-miR-30b-3p, mmu-miR-429-3p, mmu-miR-465a-3p, mmu-miR-30e-3p, mmu-miR-30c-2-3p

microRNA set: Ywhag
